Gene set: mmu-miR-190
Species: Mus musculus
Database: Enrichr library TargetScan microRNA 2017
Set type: predicted targets of a microRNA
Resource: http://www.targetscan.org/

Genes (1245):
A4galt, Aass, Abcb5, Dcc, Abcg2, Abhd15, Abhd17b, Ablim3, Abtb3, Acad9, Acin1, Acot1, Acox1, Acp1, ACSM2A, Acss2, Actc1, Actr3, Acvr1c, Adam19, Adamts16, Adamts3, Adamts5, Adamts8, Adarb2,
Adat2, Adcy6, Add3, Adgrb3, Adgrf3, Adipor2, Aebp2, Aff1, Aff2, Aff4, Afg2a, Agap2, Agfg1, Agk, Ago4, Agps, Aimp2, Akap13, Akap9, Akna, AKR1C2, Akr1c6, Alcam, Alg10, Alg6,
Alkbh5, Alkbh7, Alkbh8, Ammecr1, ANGPTL5, Ank3, Ankrd13c, Ankrd34c, Ankub1, Ano4, Anp32a, Anxa7, Aoc3, Ap1ar, Apbb2, Apcs, Appbp2, Aqp1, Arb2a, Arf4, Arhgap18, Arhgap20, Arhgef12, Arhgef7, Arid5b,
Arl6ip6, Arpc5, Arpp21, Arrdc4, Artn, Asap1, Asap2, Ascc3, Asf1b, Asrgl1, Astn1, Atad1, Atg14, Atg2b, Atg7, Atm, Atp10a, Atp13a4, Atp2b2, Atp2b3, Atp5f1b, Atp8a1, Atp8b2, Atp8b4, Atrn,
Atxn7, Atxn7l1, Atxn7l3b, Auh, Aunip, Azin1, B3galnt2, Baalc, Bach2, Bag2, Bbox1, Bbs12, Bcat1, Bcl11a, Bdh2, Bdnf, Bean1, Bend3, Bend4, Bmpr2, Bnc2, Boc, Bpnt2, Brd4, Brwd3,
Btbd10, Btf3l4, C11ORF24, C11ORF57, C15ORF41, C1galt1, C1ORF116, C1ORF226, C1qtnf9, C21ORF91, C3ORF52, C3ORF58, C3ORF70, C5ORF51, C8ORF34, C8ORF37, C9ORF139, C9ORF47, Ca13, Cacna1c, Cacna1d, Cacna1h, Cacnb2, Cacnb4, Cadm1,
Cadm2, Cadm3, Cadps, Cadps2, Calcr, Calml4, Caln1, Camkk1, Camta2, Cap2, Capn2, Caprin1, Casp2, Casr, Cav2, Cbfa2t3, Cbll1, Ccdc141, Ccdc85a, Ccnd2, Ccnf, Ccnj, Ccnjl, Ccnt2, Ccr2,
Ccser1, Ccser2, Cd5, Cd53, Cdc14a, Cdc50a, Cdcp1, Cdh2, Cdh5, Cdhr1, Cdk17, Cdk6, Cdkn1b, Cebpa, Celf4, Celf6, Cemip, Cenpa, Cenpl, Cep112, Cep162, Cep170, Cep44, Cep85l, Cers6,
Cfap44, Chac2, Chd7, Chic1, Chmp3, Chordc1, CHRFAM7A, Chrna3, Chrna7, Chrnb2, Chst11, Chst15, Cilp, Clcf1, Clcn6, Cldn8, CLLU1, Clock, Cnot6l, Cnpy1, Cnr1, Cnr2, Cnst, Cntd1, Cntn3,
Cntn4, Cntnap2, Coa4, Coil, Col4a3, Col5a2, Col8a2, Coq10b, Cplx2, Cpne3, Cpsf6, Cramp1, Crebrf, Crhr2, Crisp2, Crtc1, Crtc3, Csde1, Csgalnact2, Csmd1, Csnk1g1, Csnk1g3, Csrnp3, Cst7, Ctbs,
Ctcfl, Ctdnep1, Ctdsp2, Ctdspl2, Ctnnd1, Cttnbp2nl, Cul4b, Cul5, Cux1, Cx3cl1, Cxadr, Cyb561d1, Cybb, Cygb, Cyp1b1, CYP21A2, Cyp39a1, Cyp7a1, Cyria, Cyyr1, D630045J12Rik, Daam1, Dach1, Dag1, Dapk1,
DAZ1, DAZ2, DAZ3, DAZ4, Dazap2, Dazl, Dcaf10, Dcaf17, Dcaf5, Dclk1, Dcx, Ddah1, Ddhd2, DDTL, Dennd1b, Dennd5b, Deptor, Dicer1, Dio2, Dip2c, Diras2, Dkk2, Dmac1, Dmd, Dmrtc1a,
Dmrtc1b, Dnah8, Dnajc14, Dnajc15, Dnajc3, Dnmt3a, Dok6, Dop1b, Dpp4, Dpt, Dsc2, Dsg3, Dusp16, Dusp7, Dync2h1, Dyrk3, E2f1, Eapp, Ear3, Ece1, Ect2, Edem1, Eeig2, Efcab3, Eif1ax,
Eif5, Eif5a2, Elavl1, Elavl2, Elfn2, Elmod1, Elmod2, Elovl5, Emcn, Enkur, Eogt, Epb41l4b, Epb41l5, Epc2, Epha3, Ephx3, Epm2aip1, Eps15, Eps8l3, Erbb3, Erc2, Erlin1, Esr2, Etv6, Evi2b,
Exoc5, Eya4, F2r, F5, FAM133A, Fam161b, Fam169b, Fam180a, Fam20a, Fam217b, Fam227b, Fam76b, Fam78a, Fam8a1, Fam98a, Far1, Farsb, Fbxo28, Fbxo44, Fbxo8, Fcmr, Fdx1, Fem1c, Fev, Ffar4,
Fgf12, Fgf14, Fgf2, Fgf7, Fkbp9, Fktn, Fli1, Flrt2, Fmn1, Fmnl3, Fndc3a, Fndc3b, Fnip1, Foxa3, Foxj2, Foxk2, Foxn2, Foxp2, Foxp3, Fpgt, Frat1, Frk, FRMD1, Frmd3, Frmd4a,
Frs2, Fsd1l, Fstl4, FUT10, Fut9, Fxn, Fxr1, GABPAP, Gabrb2, Gabrb3, Gabrg2, Gad2, Galnt13, Galnt6, Gas6, Gask1b, Gbp2, Gcnt1, Gen1, Gfpt1, Gfra1, Gid8, Gimap6, Glb1l3, Glyatl3,
Cycs, Gmnc, Gnal, Gnb1, Gng12, Gng4, Gnl3l, Golt1b, Gosr1, Gpatch8, Gpc2, Gpc4, Gpd2, Gphn, Gpm6a, Gpm6b, Gpr26, Gpr3, Gpr35, Gpr63, Gpr82, Gpr88, Gprin3, Gpx8, Grik1,
Grik2, Grik3, Grin2a, Grk3, Grm6, Grsf1, Gstcd, Gucy1b1, Gyg1, Gypa, Haghl, Hal, Has2, Haus4, Hc, Hcn1, Hdac11, Hdx, Heca, Hgsnat, Hhla1, Higd1a, Hint3, Hmgb3, Hnrnpa2b1,
Hoxb9, Hoxc5, Hpgds, Hrnr, Hs2st1, Hspa12b, Htr5a, Hyal3, Hycc1, Hycc2, Ice2, Icos, Ifnlr1, Igf1, Igf2bp2, Igf2bp3, Igsf9b, Ikbkb, Ikzf1, Ikzf2, Il11, Il17d, Il17rd, Il1rap, Il6,
Il6st, Ildr2, Immt, Impact, Ino80d, Inpp4a, Ipcef1, Ipo9, Ippk, Iqsec2, Iqsec3, Irak3, Irs1, Itpripl2, Itsn1, Jcad, Jdp2, Jrkl, Kcna1, Kcna4, Kcna5, Kcna6, Kcnab1, Kcne3, Kcng3,
Kcng4, Kcnip1, Kcnj13, Kcnj2, Kcnj6, Kcnk13, Kcnma1, Kcnq3, Kcnq5, Kcnt2, Kctd8, Kctd9, Kdm1b, Kdm2a, Kdm5a, Kdm7a, Kera, KIAA1324, Kif13a, Kif1b, Kif21a, Kif2a, Kif5a, Kif5b, Klf11,
Klf12, Klhdc10, Klhl14, Klhl15, Klhl20, Klhl28, Klhl9, Klk15, Kpna1, Kpna4, Kras, Krit1, Krtap1-3, L1cam, Lacc1, Lactb2, Larp1b, Lce3e, Lclat1, Lcor, Lcorl, Leprot, Lin7c, Lix1, Lmcd1,
Lmo7, Lmx1a, Lonrf3, Lpcat2, Lpgat1, Lrat, Lrrc18, Lrrc59, Lrrc8c, Lrrfip1, Lrrtm2, Lsamp, Luc7l2, Lurap1l, Luzp1, Luzp2, Lypd6, Lysmd1, Macc1, Macrod2, Maf, Magi2, Maml1, Maml2, Maml3,
Man1a2, Man1b1, Maoa, Map1b, Map7d1, Map9, Mapk1, Mapk14, Mapk8ip3, MARC2, Marchf3, Marveld3, Mb21d2, Mbnl2, Mboat1, Mcm9, Mcts1, Mdga2, Mecp2, Med13l, Med20, Med23, Mef2a, Mef2c, Megf8,
Meltf, Meox2, Met, Hgf, Mettl15, Mex3b, Mfap3, Mfap3l, Mfap5, Mfsd11, Mfsd8, Mia3, Mib1, Mid2, Cblif, Mindy2, Mios, Mkx, Mlf1, Mmp16, Mmrn2, Mob1b, Mpped2, Mr1, Mrpl17, Mrps27,
Mrs2, Mrtfb, Ms4a14, Ms4a2, MS4A6A, Mta2, Mthfr, Mtm1, Mtmr6, Mtmr9, Mtr, MTRNR2L1, Mtx3, Muc15, Mxd4, Mycbp, Mycn, Myct1, Myh10, Mylk4, Mynn, Myo3a, Myo5a, Myocd, Myoz2,
Myzap, N4bp2l1, N4bp2l2, Nabp1, Nanos1, Nanp, Nat1, Nav3, Nbea, Ncam1, Ncoa7, Ncs1, Ndufaf6, Nedd4l, Nedd8, Nedd9, Nell2, Neto1, Neurl4, Neurod1, Nexn, Nfasc, Nfatc2ip, Nfe2, Nfe2l1,
Nfia, Nfib, Nfx1, Nhs, Nipa1, Nkain1, Nkx3-1, Nlgn1, Nlrc5, Nlrp2, Nol12, Nol3, Notch1, Nox1, Nox3, Npr2, Nptxr, Nr2c1, Nrg3, Nrip1, Nrxn1, Nsd2, Nucks1, Numb, Nxt2,
Obscn, Olfm1, Olfm3, Opcml, Oprk1, Oprl1, Os9, Osbpl6, Otud4, Oxsr1, P2rx7, P2ry1, Pabir1, Pah, Pakap, Palld, Palm, Pank1, Pank3, Panx2, Papolg, Pappa2, Pard3, Parp8, Parpbp,
Pate4, Pax3, Pax5, Pax6, Pbx1, Pbx3, Pcdh11x, PCDH11Y, Pcdh9, Pcnx4, Pcsk5, Pcsk6, Pcyt1b, Pde4d, Pdgfc, Pdgfd, Pdgfrb, Pdk4, Pds5a, Peli2, Pfkfb4, Pgam1, Pgap1, Pgr, Phactr2,
Phc3, Phf14, Phf20l1, Phf21b, Phip, Phka1, Phlpp1, Phtf2, Pi15, Pid1, Piezo2, Pigk, Pithd1, Pitpna, Pitrm1, Pkd1l2, Pknox2, Pla2g6, Plaa, Plac8, Plagl2, Plat, Plcb1, Plcb4, Plcxd3,
Pld5, Plekha6, Plekhg2, Plekhh1, Plekhs1, Plgrkt, Plxna2, Plxna4, Poc5, Pof1b, Poglut1, Polr2m, Polr3a, Pou2f1, Ppic, Ppil4, Ppip5k2, Ppm1e, Ppp1cb, Ppp1r9a, Ppp2r5e, Ppp3r1, Ppp3r2, Pqbp1, Prdm16,
Prelp, Prep, Prkaa2, Prkar2b, Prkcb, Pkd2, Prkg1, Prl3b1, Prl3d1, Prlr, Prom1, Pros1, Prpf40a, Prr5l, Prss23, Prtg, Prune2, Psd3, Psmb2, Psmd10, Ptar1, Ptbp3, Ptch1, Ptchd4, Ptgdr2,
Ptger3, Pthlh, Ptp4a1, Ptpn11, Ptpn3, Ptpn7, Ptprs, Ptprt, Pum2, Purg, Pwwp3b, Pxt1, Qki, Qprt, Rab10, Rab11fip1, Rab37, Rab3b, Rab3il1, Rab9b, Rabl3, Rad23a, Rad51b, Ralgapa2, Ranbp2,
Ranbp6, Rap2a, Rap2b, Rapgef4, Raph1, Rara, Rasgef1a, Rasgrp3, Rassf2, Rassf6, Rbak, Rbm33, Rbm45, Rbsn, Rc3h1, Rd3, Rfxap, Rgs18, Rhcg, Rhobtb2, Ric1, Ric3, Rictor, Rimkla, Rims3,
Riok1, Riox2, Rlim, Rmnd5a, RNASE2, Rnasel, RNF103-CHMP3, Rnf144a, Rnf148, Rnf170, Rnf19a, Rnf6, Rnpc3, Ro60, Robo2, Rock1, Rora, Rps6ka3, Rps6ka6, Rrp15, Rsbn1, Rspo1, Rtl6, Rundc3b, Runx1,
Runx1t1, Ryk, Sack1h, Samd12, Samd4, Sanbr, Sap30l, Satb2, Sbspon, Scai, Scara3, Scara5, Scn4a, Sdhaf3, Sec14l1, Sec14l3, Sec16a, Sec16b, Sec24a, Sec61a1, Sec61b, Sec62, Selp, Sema3c, Sema3e,
Sema4b, Sema5a, Sla, Septin3, Septin8, Serbp1, Serinc1, Serpinb8, Sesn2, Sestd1, Setbp1, Setdb2, Sfta3, Sfxn2, Sh3bgrl2, Sh3pxd2a, Sh3rf2, Sh3tc2, Shisa6, Shisa7, Shroom2, Sigmar1, Sik2, Slc12a6, Slc17a5,
Slc17a6, Slc18a2, Slc1a2, Slc20a2, Slc24a2, Slc25a23, Slc25a27, Slc25a36, Slc25a53, Slc26a3, Slc2a13, Slc2a2, Slc35a5, Slc35f4, Sat2, Slc38a7, Slc4a7, Slc5a12, Slc6a19, Slc71a2, Slc7a11, Slc7a14, Slc7a1, Slc7a2, SLCO1A2, Slco5a1,
Slitrk1, Slk, Smad2, Smarcad1, Smc5, Smc6, Snca, Sntb1, Soat1, Socs6, Sorcs2, Sox6, Sp3, Spaca1, Spata18, Spata6l, Spats2, Spesp1, Spin4, Spire1, Spon1, Spred1, Spry1, Sptbn1, Src,
Srek1ip1, Srgap3, Srpra, Srsf1, Ss18, Ssc4d, Ssh1, Sstr1, St18, St6gal2, St8sia1, Stard13, Stat3, Stat6, Stc1, Stim1, Stim2, Stk17b, Stk24, Stk35, Ston1, Strbp, Stum, Stx17, Stxbp5,
Stxbp6, Sub1, Sufu, Sulf1, Sv2b, Svip, Syce1l, Synj1, Synj2, Synpo, Synpo2, Sys1, Syt10, Syt14, Syt15, Syt9, Syvn1, Tab3, Tacr3, Tank, Tardbp, Tbc1d14, Tbc1d15, Tbc1d2b, Tbc1d8b,
Tcaf1, Tcf12, Tcf4, Tdo2, Tdrd5, Tdrkh, Tead3, Tenm1, Tfdp2, Tgds, Tgfbr1, Tgoln2, Thap6, Themis, Thpo, Thrb, Thumpd1, Tia1, Timp2, Tirap, Tjp1, Tlcd3b, Tlcd4, Tlr1, Tm9sf3,
Tmc4, Tmcc1, Tmed10, Tmed3, Tmem106b, Tmem132d, Tmem167, Tmem17, Tmem184b, Tmem216, Tmem236, TMEM257, TMEM56-RWDD3, Tmem74, Tmem87a, Tmem98, Tmpo, Tmprss11a, Tmprss11d, Tmtc1, Tmtc3, Tnfsf4, Tnks, Tnrc6a, Tnrc6b,
Tnrc6c, Tom1l2, Tor1aip1, Tox3, Tpm1, Traf3, Trim32, Trim36, Trim55, Triml1, Trmt10a, Trmt1l, Trmt9b, Trp53inp1, Trp73, Trpm8, Trps1, Trub1, Tsc1, Tsc22d1, Tshz1, Tspan14, Tspan2, Ttc39b, Ttc5,
Ttyh3, Tube1, Txlnb, Txndc16, Ube2j1, Ube2ql1, Ube2v2, Ube4a, Ubl3, Ubl4a, Ubr1, Ubr2, Ubtd2, Ulk1, Ulk2, Unc5d, Unc80, Upb1, Upk1a, Usp31, Usp37, Usp4, Usp49, Uvrag, Vamp2,
Vash1, Vcl, Vcpip1, Vldlr, Vma21, Vps37a, Vsnl1, Wasf2, Wdfy3, Wdhd1, Wdr44, Wnt5a, Wsb1, Xpo1, Xpr1, Yes1, Ythdc2, Ythdf3, Yy2, Zbed4, Zbtb14, Zbtb37, Zbtb38, Zbtb40, Zbtb41,
Zbtb43, Zbtb46, Zbtb6, Zc2hc1a, Zc3h6, Zcchc24, Zdbf2, Zdhhc15, Zdhhc21, Zfc3h1, Zfhx3, Zfp112, Zfp24, Zfp260, Zfp318, Zfp322a, Zfp365, Zfp445, Zfp46, Zfp583, Zfp592, Zfp608, Zfp618, Zfp652, Zfp784,
Zfyve16, Zfyve27, Zhx3, Zic3, Zmat3, Zmym2, ZNF275, ZNF286A, ZNF286B, ZNF362, ZNF398, ZNF420, ZNF780B, ZNF853, Zscan10, Zscan12, Zxdb, Zxdc
